Disease: ELOVL4-related maculopathy
Species: Homo sapiens
Database: GenCC gene-disease validity submissions
Identifier: MONDO:0700227

Genes (1):
- ELOVL4 (ELOVL fatty acid elongase 4): definitive (autosomal dominant, ClinGen) PMID:11138005 PMID:11726641; strong (autosomal dominant, PanelApp Australia) PMID:11138005 PMID:11726641
